Organism: Homo sapiens
Source: Harmonizome dataset DisGeNET Gene-Disease Associations
Set type: disease
Association: gene-disease associations curated from genetic association studies
Measurement: genetic association by data aggregation from genome-wide association and other genetic association studies

Genes (8):
- CAT (catalase)
- CCN5 (cellular communication network factor 5)
- CDKN2A (cyclin dependent kinase inhibitor 2A)
- ELN (elastin)
- FGF9 (fibroblast growth factor 9)
- LPAR1 (lysophosphatidic acid receptor 1)
- S100A1 (S100 calcium binding protein A1)
- S100B (S100 calcium binding protein B)

Set: Ligamentum Flavum Hypertrophy
Link: https://www.disgenet.org/browser/0/1/0/C4285709
